positive regulation of G protein-coupled receptor internalization
Sus scrofa, Gene Ontology annotations

Any process that activates or increases the frequency, rate or extent of G protein-coupled receptor internalization.

Identifier: GO:1904022
Synonyms: positive regulation of G-protein coupled receptor internalization; up regulation of G-protein coupled receptor internalization; up-regulation of G-protein coupled receptor internalization; upregulation of G-protein coupled receptor internalization
Parent terms: is a positive regulation of receptor internalization; is a regulation of G protein-coupled receptor internalization
Regulates: positively regulates G protein-coupled receptor internalization
Aspect: biological process
Evidence codes: IEA electronic annotation

Genes annotated directly (2):
- APLNR (apelin receptor): involved in, IEA
- APLN (apelin): involved in, IEA
